Aldehyde-lyases (ALDLYA)
Drosophila melanogaster, FlyBase gene groups

Identifier: FBgg0000871
Parent terms: subgroup of Carbon-carbon lyases (CCLYA)

Members (6):
Sply, CG10184, Shmt, Dera, Hacl, Ald1
